# misfolded protein binding

Organism: Bos taurus
Source: Gene Ontology annotations
Aspect: molecular function
Evidence codes: IBA biological aspect of ancestor; IDA direct assay; IEA electronic annotation; ISS sequence or structural similarity

Binding to a misfolded protein.

Genes annotated directly (4):
- CLU (clusterin): enables, ISS; IBA
- DNAJB11 (DnaJ heat shock protein family (Hsp40) member B11): enables, IEA; IBA
- DNAJC3 (DnaJ heat shock protein family (Hsp40) member C3): enables, IEA; IBA
- EIF2AK3 (eukaryotic translation initiation factor 2 alpha kinase 3): enables, IDA PMID:29386355; IEA

Genes annotated directly: enables, IBA (4):
CLUL1 DNAJC10 F1MWI1 DNAJB9

Genes annotated directly: enables, IEA (5):
BAG6, HSPA5, SDF2, SDF2L1, TOR1A

Identifier: GO:0051787
Parent terms: is a protein binding
